microRNA set: Depolymerisation of the Nuclear Lamina
Species: Homo sapiens
Database: miEAA, miRPathDB Reactome mature

microRNAs (5):
- hsa-miR-3667-5p
- hsa-miR-4642
- hsa-miR-4725-5p
- hsa-miR-488-5p
- hsa-miR-92a-3p
